# Inh L5 SST RPL35AP11 - Brain

Organism: Homo sapiens
Source: Enrichr library HuBMAP ASCTplusB augmented 2022
Set type: marker genes of a cell type
Resource: https://hubmapconsortium.github.io/ccf-asct-reporter/

Genes (103):
ACSL6, AGBL4, AJAP1, AK5, AMER3, ANK3, ANKRD34C, ANKS1B, ARPP21, ATP8A2, BTBD8, C4orf50, CABP1, CACNB4, CALN1, CDH12, CDH18, CDH9, CNKSR2, CNNM1, CNTN3, CNTN4, CNTN5, CNTNAP4, CREG2,
CYP46A1, DLG2, EDNRA, ERICH3, FAM135B, FAM153A, FAM153B, FREM1, FRRS1L, GABRA1, GABRA2, GABRA4, GABRB2, GABRG1, GABRG3, GAD2, GLRA3, GPR22, GPR83, GRIK2, GRIN2A, GRIN2B, GRM1, GRM5, GRM7,
HCN1, HECW1, HMGCLL1, HS6ST3, HTR5A, KCNA1, KCNB1, KCNH5, KCNV1, KRT222, KSR2, LGI1, LRFN5, MCF2L2, MTUS2, MYT1L, NAPB, NDST3, NEGR1, NRXN3, OLFM3, OPCML, OTUD7A, PCSK2, PEX5L,
PLCXD3, RASGRF1, RBFOX1, REPS2, RIMS1, RIMS2, RYR2, SCN2A, SCN2B, SCN3B, SCN8A, SGSM1, SLC60A1, SLC7A14, SLITRK4, SV2B, SVOP, SYNPR, SYT1, SYT16, TAFA2, TMEM130, TRHDE, UNC13C, UNC79,
UNC80, VSNL1, VWC2
